Gene list: UM-UC-3
Species: Homo sapiens
Database: Enrichr library DepMap WG CRISPR Screens Broad CellLines 2019
Set type: genes whose CRISPR knockout reduces the fitness of a cancer cell line
Resource: https://depmap.org/

Genes (406):
IGSF3, ELMO2, ATP6V0D1, MRPL22, RPIA, RBM4, EIF3J, CTC1, THUMPD1, NDUFB3, ACOT12, E2F3, AUP1, RBM15, CMIP, MRPL24, COX19, MRPL30, SNRPA, DET1, DAZAP1, CCP110, MTCH2, TUFM, MARK2,
SGPP1, NUP58, ACTR3, WWTR1, RAPGEF6, PSAT1, ANKRD11, BSCL2, H3C11, MTERF4, ATMIN, LIN54, ZNF133, PIGB, COG7, POTEC, DIPK1A, NDUFC2, CDH5, H2BC10, GPR61, PIGH, TEKT2, B3GNT3, UMPS,
VDAC1, RFWD3, SLC38A2, TRUB2, STX4, ATRN, FPGS, VPS54, SPDYE1, TM2D2, FANCM, CDK4, PDZK1IP1, SPTSSA, IPPK, ARHGEF7, PNRC2, CARS2, RER1, CYB5B, ITGB5, ESPN, PARN, NXT1, CHTOP,
SLC71A1, CDK13, KIF2C, STK11, COQ5, NUP42, RPUSD4, PUM1, TOMM70, RPUSD3, SLC27A2, PRKAR1A, ZNF24, TRIM33, CHTF18, UGT2B11, GOLGA6L6, STAG1, NDUFAF7, MINDY2, DCPS, ABCB10, CSDE1, HNRNPA0, NDUFS1,
CHD1, DLG5, CELF1, AHCYL1, ARID3A, FOXM1, CERS2, EGLN1, NDUFB9, USE1, EPS8L3, TYMS, PLEKHN1, YWHAE, ASPM, STK40, RRAGA, TRIT1, PAICS, HK2, CTBP2, IGDCC3, AKR7A3, TSC22D2, MOK,
PDCD6IP, TUBA4A, PITRM1, GTF2H2, ATP5MG, PMM2, SAMD4A, KPNA6, JUN, LARP1, ATP5PO, FDX2, ZFP36L1, SAP130, FOXL2, LUC7L2, AGBL4, CLK2, PABIR1, CEPT1, KMT5A, CPAP, ACD, CD101, PSPH,
ITGAV, HS6ST1, ADCY3, KIF20A, DARS2, BORCS8, SLC20A1, LPAR2, ARMC6, MEMO1, PGPEP1, CXADR, MZF1, HSD11B2, SERF2, CHST4, CEP55, ACSL3, CARM1, DSCC1, RNASEH2A, CKS1B, KRTAP4-7, CYFIP1, SCAF4,
JTB, PPIP5K2, FITM2, RHOC, GNB1, HCRTR1, BRD7, COG6, SPG21, NDUFS3, SLC2A1, TUBD1, TIMM17A, TRAPPC2L, CEP152, EPC2, MGRN1, NPIPB5, MRPL44, GPI, DCAF4, CDCA3, RBMS1, STXBP3, NSUN4,
DOCK7, DNAJC30, PHKG1, STUB1, DENND2C, ACTG1, TDP2, DEXI, SCNM1, ADSS2, FITM1, GPHRA, RAB11A, ZFP36L2, NDUFA5, CIT, IGF2BP2, ASNS, NDUFS8, WDR59, H1-3, NAGLU, DDA1, MT1H, RHOA,
FH, PRAMEF5, CIP2A, EPC1, MAPKAP1, H2BC3, SLC30A7, TPM1, DNAJC13, RHOF, HNRNPCL1, PAK2, CLPX, LSM10, XRCC1, NFATC2IP, PGP, ZZZ3, SLC39A10, ATIC, EED, MRM2, HAX1, CRK, TRNP1,
RFC1, SLBP, ST20, PKN2, MAEA, SLX9, WBP1L, CAND1, ARPC2, CABP4, ZC3H11A, PHGDH, ATP5F1A, RHEB, FBXW11, AIP, TSHB, OGDH, MRPL1, PRAMEF17, RMND5A, VPS52, COA5, GATAD2A, ILK,
H1-4, ACTR5, DPYD, MRPS2, SLC4A7, COQ7, FLII, ASS1, PALB2, FDX1, RAD51B, FOXRED1, C2orf68, MYBPHL, DDX39B, TM2D1, CBLN1, SUZ12, C16orf86, NDUFS7, DERL2, ZNF629, STAMBP, VPS45, COP1,
GCSH, KCND3, BRAT1, CDK12, RBIS, CCDC78, ATP5PB, SET, OVGP1, NPIPA5, RAB18, PDE12, ZNF100, TMEM97, MRPL23, GSTM2, EIPR1, SLC1A5, OR4N2, TAF1A, MDC1, SLC35G6, SYNCRIP, OGFOD1, GOLGA8N,
VPS72, PI4KB, TRIR, NME5, OR4A47, PXN, FOSL1, OR4N4, C3orf38, DNAJC19, ZEB1, RAP1A, XPOT, USHBP1, ACLY, SUGP2, TRMT10C, FSAF1, PYURF, OPA1, ZNF174, COX4I1, PIAS1, KCTD10, FAM53C,
MEX3A, ADAT3, GNB2, RPP25L, YBX3, HAO2, DTD2, DPPA2, TMEM82, DNAJB1, FOXC2, KRT17, STRN3, LAMTOR1, UTP6, ARMC5, COX11, NRBF2, PTAR1, MRPL37, PRDX1, PTPN1, ELOVL1, MT2A, TOX4,
RRAGC, DDX19B, AKIRIN1, SMUG1, YJEFN3, ATP13A1, GSTM3, RNF145, BIRC6, FBXO42, POLG, IDH3A, NDUFB7, KRAS, PPP6R3, ARID2, H2AC18, OR8A1, UBALD1, CPAMD8, SMPD3, TPM4, MINDY1, BOLA2, MRPL46,
H2AC7, KCNA10, NDUFAF1, FCGR1BP, LIMS1, ALX3
